Organism: Homo sapiens
Source: DSigDB
Evidence: approved drug, PubChem bioassay activity

Targets (6):
- ABCB1 (ATP binding cassette subfamily B member 1)
- ADORA3 (adenosine A3 receptor): IC50 0.05 uM
- GABBR1 (gamma-aminobutyric acid type B receptor subunit 1): EC50 1.7 uM
- GABBR2 (gamma-aminobutyric acid type B receptor subunit 2): EC50 1.7 uM
- NFE2L2 (NFE2 like bZIP transcription factor 2): Potency 9.2 uM
- NFKB1 (nuclear factor kappa B subunit 1): Potency 5.6234 uM

Compound: baclofen
